Mirza zaza: curated Gene Ontology annotations
Source: UniProt-GOA
Evidence codes: ISS sequence or structural similarity

mitochondrial inner membrane (cellular component, GO:0005743)
- MT-CYB (Cytochrome b): located in, ISS
